Organism: Homo sapiens
Source: Enrichr library BioPlex 2017
Set type: proteins that physically interact with the named protein or belong to its complex
Resource: http://bioplex.hms.harvard.edu/

Genes (11):
- HTRA2 (HtrA serine peptidase 2)
- OSTM1 (osteoclastogenesis associated transmembrane protein 1)
- CLCN7 (Cl-/H+ antiporter 7)
- BIRC2 (baculoviral IAP repeat containing 2)
- PCNT (pericentrin)
- ZC3H7A (zinc finger CCCH-type containing 7A)
- DIABLO (diablo IAP-binding mitochondrial protein)
- SPAG9 (sperm associated antigen 9)
- XIAP (X-linked inhibitor of apoptosis)
- DHRS4 (dehydrogenase/reductase 4)
- NFKBIB (NFKB inhibitor beta)

Gene list: BIRC7
